Organism: Homo sapiens
Source: Enrichr library Rare Diseases GeneRIF Gene Lists
Set type: genes associated with a disease
Resource: https://www.ncbi.nlm.nih.gov/gene/about-generif

Genes (139):
GRN, MSH2, CTNNB1, TMEM230, PRKACA, APC, CCM2, TNF, AIP, NF2, PSEN1, PALB2, CYP1B1, DNMT3B, TIA1, CHCHD2, GJB2, TBX5, NKX2-5, MTHFR, NOTCH3, PROP1, ZNF512B, PRNP, ESR1,
NEFL, MATR3, MEN1, HRAS, PTEN, TTN, PHEX, DCTN1, YAP1, IL6, EGFR, TP53, ARMC5, VCP, APOE, CHCHD10, ADAR, SNCA, BAP1, SQSTM1, CDC73, EZH2, VEGFA, C9orf72, CDKN2A,
ESR2, OPTN, CDH23, TBX20, MET, LRRK2, PAX6, NOD2, ATXN2, ALK, VDR, ATM, TSC2, PDCD10, FUS, DICER1, ITPR1, DNMT1, TERT, GPNMB, MKRN3, GNAS, SORL1, TOR1A, MTOR,
BRCA1, STK11, CDH1, RASSF1, FSHR, TARDBP, LRP5, APP, SDHB, VHL, PIK3CA, FOXL2, GBA1, CXCR4, FBN1, GCH1, TGFBR2, MITF, ATP2C1, MC1R, GATA6, RET, MIR146A, MFN2, IL1B,
PTCH1, BACE1, TBK1, SOD1, SLC2A1, PDGFRB, PSEN2, TSC1, LMNA, ERBB2, PTPN11, KRIT1, CDKN1B, WFS1, BSCL2, NF1, RUNX1, FGFR1, CCNF, CARD14, MLH1, BRAF, BRCA2, MSH6, RB1,
KRAS, MYOC, TGFB1, MAPT, CYP1A1, VPS35, HLA-DRB1, ZNF469, UBQLN2, PRKN, GPR101, PRRT2, TREM2, HABP2

Gene set: Hypergonadotropic ovarian failure familial or sporadic
